Organism: Homo sapiens
Source: Harmonizome dataset GO Cellular Component Annotations 2015
Set type: cellular component

Genes (9):
RUVBL1, RUVBL2, TRRAP, ANP32E, ZNHIT1, EP400, KAT5, BRD8, ING3

Set: swr1 complex
A multisubunit protein complex that is involved in chromatin remodeling. It is required for the incorporation of the histone variant H2AZ into chromatin. In S. cerevisiae, the complex contains Swr1p, a Swi2/Snf2-related ATPase, and 12 additional subunits. (Gene Ontology, GO_0000812)
Link: http://amigo.geneontology.org/amigo/term/GO:0000812
